Organism: Homo sapiens
Source: miEAA, miRTarBase mature

microRNAs (52):
- hsa-miR-1-3p
- hsa-miR-1207-3p
- hsa-miR-125b-2-3p
- hsa-miR-1277-5p
- hsa-miR-1304-3p
- hsa-miR-1305
- hsa-miR-183-3p
- hsa-miR-190a-3p
- hsa-miR-19a-3p
- hsa-miR-19b-3p
- hsa-miR-223-5p
- hsa-miR-297
- hsa-miR-30a-3p
- hsa-miR-30d-3p
- hsa-miR-30e-3p
- hsa-miR-3161
- hsa-miR-3163
- hsa-miR-3614-3p
- hsa-miR-3924
- hsa-miR-3935
- hsa-miR-421
- hsa-miR-4282
- hsa-miR-4452
- hsa-miR-4457
- hsa-miR-4509
- hsa-miR-4639-3p
- hsa-miR-4643
- hsa-miR-466
- hsa-miR-4676-5p
- hsa-miR-4709-5p
- hsa-miR-4744
- hsa-miR-4778-3p
- hsa-miR-4789-3p
- hsa-miR-4789-5p
- hsa-miR-4798-3p
- hsa-miR-5011-5p
- hsa-miR-505-3p
- hsa-miR-513b-5p
- hsa-miR-545-5p
- hsa-miR-567
- hsa-miR-568
- hsa-miR-5680
- hsa-miR-575
- hsa-miR-577
- hsa-miR-656-3p
- hsa-miR-6794-3p
- hsa-miR-6804-5p
- hsa-miR-6858-3p
- hsa-miR-6873-5p
- hsa-miR-7159-5p
- hsa-miR-766-5p
- hsa-miR-889-3p

microRNA set: DGKH
